# GIMAP1

Organism: Homo sapiens
Source: miEAA, NPInter mature

microRNAs (7):
- hsa-miR-1539
- hsa-miR-191-3p
- hsa-miR-3169
- hsa-miR-4328
- hsa-miR-492
- hsa-miR-515-3p
- hsa-miR-519e-3p
